Organism: Sus scrofa
Source: Gene Ontology annotations
Aspect: biological process
Evidence codes: IEA electronic annotation

Genes annotated directly (3):
- RFX6 (regulatory factor X6): involved in, IEA
- ARX (aristaless related homeobox): involved in, IEA
- INSM1 (INSM transcriptional repressor 1): involved in, IEA

Further genes annotated to more specific terms (1):
- PAX6 (paired box 6)

GO term: pancreatic A cell differentiation
The process in which relatively unspecialized cells acquire specialized structural and functional features of a pancreatic A cell. A pancreatic A cell is a cell in the pancreas that secretes glucagon.
Identifier: GO:0003310
Synonyms: pancreatic alpha cell differentiation
Parent terms: is a enteroendocrine cell differentiation; part of endocrine pancreas development
Child terms with annotated genes: pancreatic A cell development (1)
